mesodermal to mesenchymal transition involved in gastrulation
Homo sapiens, Gene Ontology annotations

The epithelial to mesenchymal transition process in which a mesodermal cell loses apical/basolateral polarity, severs intercellular adhesive junctions, degrades basement membrane components and becomes a migratory mesenchymal cell as part of the process of gastrulation.

Identifier: GO:0060809
Parent terms: is a epithelial to mesenchymal transition; is a embryonic morphogenesis; part of gastrulation
Aspect: biological process
Evidence codes: IEA electronic annotation; ISS sequence or structural similarity

Genes annotated directly (2):
- EOMES (eomesodermin): involved in, ISS; IEA
- TASOR (transcription activation suppressor): involved in, ISS; IEA
